Phenotype: abnormal kidney morphology (part 2 of 2)
Species: Mus musculus
Database: Mouse Genome Informatics, Mammalian Phenotype annotations of single-gene genotypes
Description: any structural anomaly of either of the two excretory organs that filter wastes (especially urea) from the blood and excrete them and water in urine
Identifier: MP:0002135
Synonyms: abnormal renal morphology
Parent terms: is a abnormal renal/urinary system morphology
Child terms with annotated genes: absent kidney (66); abnormal kidney cortex morphology (327); abnormal kidney development (94); abnormal kidney vasculature morphology (72); abnormal kidney size (694); nephrolithiasis (7); abnormal kidney medulla morphology (49); nephrocalcinosis (20); ectopic kidney (8); single kidney (61); fused kidneys (4); kidney cyst (205); abnormal nephron morphology (431); renal necrosis (30); renal fibrosis (80); duplex kidney (28); abnormal kidney pelvis morphology (148); abnormal kidney collecting duct morphology (54); abnormal kidney epithelium morphology (62); pale kidney (35); abnormal kidney iron level (15); kidney degeneration (17); nephrosclerosis (1); abnormal kidney copper level (3); increased kidney tumor incidence (11); abnormal kidney corticomedullary boundary morphology (15); abnormal kidney lobule morphology (1); abnormal kidney capsule morphology (1); abnormal kidney interstitium morphology (63); granular kidney (7); decreased kidney glutathione level (1); abnormal kidney glycogen level (4)
Further genes annotated only to more specific terms: 753

Genes whose perturbation gives this phenotype, continued:
- Kras: Kras<tm4.1Bbd>/Kras<tm4.1Bbd> PMID:25359213
- Krt2: Krt2<tm1b(KOMP)Wtsi>/Krt2<tm1b(KOMP)Wtsi>; Krt2<tm1b(KOMP)Wtsi>/Krt2<+>
- Krt33b: Krt33b<em1(IMPC)Ccpcz>/Krt33b<em1(IMPC)Ccpcz>
- Krtap9-5: Krtap9-5<em1(IMPC)Ccpcz>/Krtap9-5<em1(IMPC)Ccpcz>
- Lamb2 (laminin, beta 2): Lamb2<npht>/Lamb2<npht> PMID:24293254
- Lamc2: Lamc2<tm1Uit>/Lamc2<tm1Uit> PMID:14632187
- Lamp1: Lamp1<em1(IMPC)Mbp>/Lamp1<em1(IMPC)Mbp>
- Lancl2: Lancl2<tm2b(KOMP)Wtsi>/Lancl2<tm2b(KOMP)Wtsi>
- Lbr: Lbr<ic-J>/Lbr<+> PMID:27483354
- Lepr: Lepr<db>/Lepr<db> PMID:16735799
- Lgi3 (leucine-rich repeat LGI family, member 3): Lgi3<em1(IMPC)Mbp>/Lgi3<em1(IMPC)Mbp>
- Lgr4: Lgr4<Gt(pGT0TMpfs)1Wcs>/Lgr4<Gt(pGT0TMpfs)1Wcs> PMID:15192078; Lgr4<tm1.2Knis>/Lgr4<tm1.2Knis> PMID:16785743
- Lifr: Lifr<tm1Imx>/Lifr<tm1Imx> PMID:28334964
- Lime1: Lime1<em1(IMPC)Hmgu>/Lime1<em1(IMPC)Hmgu>
- Limk2: Limk2<tm1.1Tnak>/Limk2<tm1.1Tnak> PMID:11784110
- Lin7c: Lin7c<tm1Dsb>/Lin7c<tm1Dsb> PMID:17923534
- Lmod3: Lmod3<em1(IMPC)Mbp>/Lmod3<+>
- Lmtk2: Lmtk2<em1(IMPC)Mbp>/Lmtk2<em1(IMPC)Mbp>
- Lmx1b: Lmx1b<Icst>/Lmx1b<Icst> PMID:24809698
- Lox: Lox<em1(IMPC)Mbp>/Lox<+>
- Lrrk2: Lrrk2<tm2.1Shn>/Lrrk2<tm2.1Shn> PMID:20457918; Lrrk2<tm3.1Shn>/Lrrk2<tm3.1Shn> PMID:20457918; Lrrk2<tm1.2Npa>/Lrrk2<tm1.2Npa> PMID:21828077; 1 more
- Lrrtm2: Lrrtm2<em1(IMPC)Mbp>/Lrrtm2<em1(IMPC)Mbp>
- Ltbp3: Ltbp3<em1(IMPC)Ccpcz>/Ltbp3<+>
- Luc7l (Luc7-like): Luc7l<em1(IMPC)Mbp>/Luc7l<em1(IMPC)Mbp>
- Lx: Lx/Lx PMID:24539709
- Lztr1: Lztr1<em2Tumg>/Lztr1<+> PMID:39352760
- Lzts2: Lzts2<tm1.1Zsu>/Lzts2<tm1.1Zsu> PMID:21949185
- m10Anu: m10Anu/m10Anu PMID:23469164
- m2Anu: m2Anu/m2Anu PMID:23469164
- m3Anu: m3Anu/m3Anu PMID:23469164
- Macroh2a2 (macroH2A.2 histone): Macroh2a2<em1(IMPC)Hmgu>/Macroh2a2<em1(IMPC)Hmgu>
- Maf: Maf<Ofl>/Maf<Ofl> PMID:12620964; Maf<em1(IMPC)Mbp>/Maf<+>
- Mafb (MAF bZIP transcription factor B): Mafb<tm1Jeng>/Mafb<tm1Jeng> PMID:16847325
- Map3k9 (mitogen-activated protein kinase kinase kinase 9): Map3k9<em1(IMPC)Mbp>/Map3k9<+>
- Map4k5: Map4k5<tm1b(EUCOMM)Hmgu>/Map4k5<tm1b(EUCOMM)Hmgu>
- Marchf3: Marchf3<tm1b(EUCOMM)Hmgu>/Marchf3<tm1b(EUCOMM)Hmgu>
- Mc3r: Mc3r<em1(IMPC)Mbp>/Mc3r<em1(IMPC)Mbp>
- Mdm2: Mdm2<tm2.1Snj>/Mdm2<tm2.1Snj> PMID:22624716
- Mei4: Mei4<em1(IMPC)Mbp>/Mei4<em1(IMPC)Mbp>
- Meis1: Meis1<tm1Ngc>/Meis1<tm1Ngc> PMID:14713950
- Mettl26: Mettl26<tm1.1(KOMP)Vlcg>/Mettl26<tm1.1(KOMP)Vlcg>
- Mex3b: Mex3b<tm1b(KOMP)Wtsi>/Mex3b<tm1b(KOMP)Wtsi>
- Mfsd8: Mfsd8<tm1a(EUCOMM)Hmgu>/Mfsd8<tm1a(EUCOMM)Hmgu> PMID:24423645
- MGI:3641657: Gm10800<em1(IMPC)Mbp>/Gm10800<em1(IMPC)Mbp>
- Mgst2: Mgst2<em1(IMPC)Mbp>/Mgst2<em1(IMPC)Mbp>
- Mid1: Mid1<em1(IMPC)Mbp>/Mid1<+>
- Mir192: Mir192<tm1.1Rnat>/Mir192<tm1.1Rnat> PMID:23649518
- Mir210: Mir210<tm1Mtm>/Mir210<tm1Mtm> PMID:32141129
- Mmp14: Mmp14<tm1Ski>/Mmp14<tm1Ski> PMID:20727881
- Mmp2 (matrix metallopeptidase 2): Mmp2<em1(IMPC)Mbp>/Mmp2<em1(IMPC)Mbp>
- Mmut: Mmut<tm1Pai>/Mmut<tm1.1Mrb> PMID:27519416
- Mocos: Mocos<em2(IMPC)Ics>/Mocos<em2(IMPC)Ics> PMID:35372998
- Mplkip: Mplkip<tm1.1(KOMP)Vlcg>/Mplkip<tm1.1(KOMP)Vlcg>
- Mrpl12: Mrpl12<em1(IMPC)Tcp>/Mrpl12<+>
- Msh3: Msh3<em1(IMPC)Mbp>/Msh3<em1(IMPC)Mbp>
- Msi2: Msi2<em1(IMPC)Mbp>/Msi2<em1(IMPC)Mbp>
- Myom3: Myom3<em1(IMPC)Mbp>/Myom3<em1(IMPC)Mbp>
- Naa10: Naa10<em1(IMPC)Mbp>/Naa10<em1(IMPC)Mbp>; Naa10<em1(IMPC)Mbp>/Y
- Nalcn: Nalcn<em1(IMPC)Mbp>/Nalcn<+>
- Nav1: Nav1<em1(IMPC)Mbp>/Nav1<em1(IMPC)Mbp>
- Ncf1: Ncf1<em1(IMPC)Mbp>/Ncf1<em1(IMPC)Mbp>
- Ncoa2: Ncoa2<em1(IMPC)Mbp>/Ncoa2<+>
- Ndfip2: Ndfip2<tm1b(EUCOMM)Hmgu>/Ndfip2<tm1b(EUCOMM)Hmgu>
- Ndufb9: Ndufb9<tm1b(EUCOMM)Hmgu>/Ndufb9<+>
- Nek2 (NIMA (never in mitosis gene a)-related expressed kinase 2): Nek2<em1(IMPC)Tcp>/Nek2<em1(IMPC)Tcp>
- Neurl4: Neurl4<em1(IMPC)Mbp>/Neurl4<em1(IMPC)Mbp>
- Nfat5 (nuclear factor of activated T cells 5): Nfat5<tm1Rao>/Nfat5<tm1Rao> PMID:14983020
- Nfia (nuclear factor I/A): Nfia<tm1Rmg>/Nfia<tm1Rmg> PMID:17530927
- Nkapd1 (NKAP domain containing 1): Nkapd1<em1(IMPC)Mbp>/Nkapd1<+>
- Nme2: Nme2<tm1.1(KOMP)Vlcg>/Nme2<tm1.1(KOMP)Vlcg>
- Nog: Nog<em1(IMPC)Mbp>/Nog<+>
- Nol3: Nol3<em1(IMPC)Mbp>/Nol3<em1(IMPC)Mbp>
- Nos3: Nos3<tm1Unc>/Nos3<tm1Unc> PMID:17200185; Nos3<em1(IMPC)Mbp>/Nos3<em1(IMPC)Mbp>
- Notch3: Notch3<tm1.1(KOMP)Vlcg>/Notch3<tm1.1(KOMP)Vlcg>
- Notum: Notum<em1(IMPC)Tcp>/Notum<em1(IMPC)Tcp>
- Npas2: Npas2<em1(IMPC)Mbp>/Npas2<em1(IMPC)Mbp>
- Nphp1: Nphp1<em1Lisu>/Nphp1<em1Lisu> PMID:34415307
- Nphs1: Nphs1<Gt(pT1Betageo)1Ruiz>/Nphs1<Gt(pT1Betageo)1Ruiz> PMID:12904583
- Npnt: Npnt<tm1.1Lfr>/Npnt<tm1.1Lfr> PMID:17537792
- Nr1h3: Nr1h3<tm1.1(KOMP)Vlcg>/Nr1h3<tm1.1(KOMP)Vlcg>
- Nt5c2: Nt5c2<em1(IMPC)Hmgu>/Nt5c2<em1(IMPC)Hmgu>
- Nt5e (5' nucleotidase, ecto): Nt5e<em1(IMPC)Mbp>/Nt5e<em1(IMPC)Mbp>
- Nucks1 (nuclear casein kinase and cyclin-dependent kinase substrate 1): Nucks1<tm1b(EUCOMM)Hmgu>/Nucks1<tm1b(EUCOMM)Hmgu>
- Obp2b: Obp2b<em1(IMPC)Kmpc>/Obp2b<em1(IMPC)Kmpc>
- Ociad1: Ociad1<tm1.1Msin>/Ociad1<tm1.1Msin> PMID:30952670
- Odf2l: Odf2l<em1(IMPC)Mbp>/Odf2l<em1(IMPC)Mbp>
- Os: Os/Os<+> PMID:8430831
- Otc: Otc<spf>/Y PMID:8108192
- Ovol1: Ovol1<tm1Efu>/Ovol1<tm1Efu> PMID:9808631
- Padi4: Padi4<em1(IMPC)Mbp>/Padi4<em1(IMPC)Mbp>
- Paqr5: Paqr5<em1(IMPC)Ccpcz>/Paqr5<em1(IMPC)Ccpcz>
- Parp4: Parp4<em1(IMPC)Mbp>/Parp4<em1(IMPC)Mbp>
- Pbrm1: Pbrm1<tm1b(EUCOMM)Wtsi>/Pbrm1<+>
- Pccb: Pccb<tm1.1(KOMP)Vlcg>/Pccb<+>
- Pcnt: Pcnt<Gt(RRU388)Byg>/Pcnt<Gt(RRU388)Byg> PMID:25220058; Pcnt<em1(IMPC)Mbp>/Pcnt<+>
- Pdcd6ip: Pdcd6ip<em1(IMPC)Mbp>/Pdcd6ip<em1(IMPC)Mbp>
- Pdgfb: Pdgfb<tm1Cbet>/Pdgfb<tm1Cbet> PMID:7958863
- Pdgfc: Pdgfc<tm1b(EUCOMM)Hmgu>/Pdgfc<+>
- Pdgfd: Pdgfd<em1(IMPC)Ccpcz>/Pdgfd<em1(IMPC)Ccpcz>
- Pdk2: Pdk2<em1(IMPC)Mbp>/Pdk2<em1(IMPC)Mbp>
- Pdss2: Pdss2<kd>/Pdss2<kd> PMID:23150520
- Pex5: Pex5<tm1Baes>/Pex5<tm1Baes> PMID:9288097
- Pgbd1 (piggyBac transposable element derived 1): Pgbd1<em1(IMPC)Tcp>/Pgbd1<em1(IMPC)Tcp>
- Phactr1 (phosphatase and actin regulator 1): Phactr1<em1(IMPC)Mbp>/Phactr1<em1(IMPC)Mbp>
- Phkg1: Phkg1<tm1.1(KOMP)Vlcg>/Phkg1<tm1.1(KOMP)Vlcg>
- Phrf1: Phrf1<em1(IMPC)Tcp>/Phrf1<em1(IMPC)Tcp>
- Pi16: Pi16<em1(IMPC)Mbp>/Pi16<em1(IMPC)Mbp>
- Pierce1: Pierce1<Gt(OST3440)Lex>/Pierce1<Gt(OST3440)Lex> PMID:27305836
- Pigm: Pigm<tm1.1(KOMP)Vlcg>/Pigm<+>
- Pign: Pign<em1(IMPC)Mbp>/Pign<+>
- Pik3c2a: Pik3c2a<Gt(OST288105)Lex>/Pik3c2a<Gt(OST288105)Lex> PMID:20974805
- Pkd1: Pkd1<tm1Hung>/Pkd1<tm1Hung> PMID:16400024
- Pkd2: Pkd2<m1Btlr>/Pkd2<m1Btlr>
- Pkdcc: Pkdcc<em1(IMPC)Mbp>/Pkdcc<+>
- Pkhd1: Pkhd1<em1Mrug>/Pkhd1<+> PMID:30600684; Pkhd1<em1Mrug>/Pkhd1<em1Mrug> PMID:30600684
- Pla2g15: Pla2g15<tm1.1Jash>/Pla2g15<tm1.1Jash> PMID:16880524
- Plcb1: Plcb1<em1(IMPC)Mbp>/Plcb1<+>
- Plekha8: Plekha8<tm1b(KOMP)Wtsi>/Plekha8<tm1b(KOMP)Wtsi>
- Pllp: Pllp<tm1(KOMP)Vlcg>/Pllp<tm1(KOMP)Vlcg>
- Plxnc1: Plxnc1<em1(IMPC)Mbp>/Plxnc1<em1(IMPC)Mbp>
- Pmch: Pmch<tm1.1(KOMP)Vlcg>/Pmch<tm1.1(KOMP)Vlcg>
- Pnkp: Pnkp<em1(IMPC)Mbp>/Pnkp<+>
- Podxl2: Podxl2<tm1.1(KOMP)Vlcg>/Podxl2<tm1.1(KOMP)Vlcg>
- Pof1b: Pof1b<em1(IMPC)Mbp>/Pof1b<em1(IMPC)Mbp>
- Pomk: Pomk<em1(IMPC)Hmgu>/Pomk<+>
- Ppia: Ppia<em1(IMPC)Mbp>/Ppia<em1(IMPC)Mbp>
- Ppil1 (peptidylprolyl isomerase (cyclophilin)-like 1): Ppil1<em1(IMPC)Mbp>/Ppil1<+>
- Ppm1n: Ppm1n<em1(IMPC)Mbp>/Ppm1n<em1(IMPC)Mbp>
- Ppp3cb: Ppp3cb<em1(IMPC)Ccpcz>/Ppp3cb<em1(IMPC)Ccpcz>
- Ppp4r2: Ppp4r2<tm2b(EUCOMM)Hmgu>/Ppp4r2<+>
- Ppp4r3b (protein phosphatase 4 regulatory subunit 3B): Ppp4r3b<tm1b(EUCOMM)Hmgu>/Ppp4r3b<tm1b(EUCOMM)Hmgu>
- Ppt1: Ppt1<tm1Aj>/Ppt1<tm1Aj> PMID:15649713
- Pramel12 (PRAME like 12): Pramel12<em1(IMPC)Mbp>/Pramel12<em1(IMPC)Mbp>
- Prdx6: Prdx6<tm1Pgn>/Prdx6<tm1Pgn> PMID:12732627
- Prickle1: Prickle1<tm1.2Asw>/Prickle1<tm1.2Asw> PMID:25190059
- Prkab1: Prkab1<tm1b(KOMP)Wtsi>/Prkab1<tm1b(KOMP)Wtsi>
- Prkdc: Prkdc<dxnph>/Prkdc<dxnph> PMID:15699352
- Prss48: Prss48<em1(IMPC)Ccpcz>/Prss48<em1(IMPC)Ccpcz>
- Psme1: Psme1<tm1.1(KOMP)Vlcg>/Psme1<tm1.1(KOMP)Vlcg>
- Pstpip1: Pstpip1<em1(IMPC)Ccpcz>/Pstpip1<em1(IMPC)Ccpcz>
- Ptcd2: Ptcd2<Gt(RRF537)Byg>/Ptcd2<Gt(RRF537)Byg> PMID:18729827
- Ptgis: Ptgis<tm1Tada>/Ptgis<tm1Tada> PMID:12403673; Ptgis<em1(IMPC)Mbp>/Ptgis<em1(IMPC)Mbp>
- Ptgs1: Ptgs1<tm1Unc>/Ptgs1<tm1Unc> PMID:8521478
- Ptgs2: Ptgs2<tm1Jed>/Ptgs2<tm1Jed> PMID:7477380; Ptgs2<tm1Unc>/Ptgs2<tm1Unc> PMID:8521477; Ptgs2<tm1Unc>/Ptgs2<tm1Unc> PMID:10954756
- Ptpn14: Ptpn14<tm1.1(KOMP)Vlcg>/Ptpn14<tm1.1(KOMP)Vlcg>
- Pygo2: Pygo2<tm1b(EUCOMM)Wtsi>/Pygo2<+>
- Rbbp4: Rbbp4<em1(IMPC)Mbp>/Rbbp4<+>
- Rbl1: Rbl1<tm1b(EUCOMM)Hmgu>/Rbl1<+>
- Rbm10: Rbm10<em1(IMPC)Mbp>/Rbm10<+>
- Ret: Ret<tm1Cos>/Ret<tm1Cos> PMID:7595168; Ret<tm2(RET)Vpa>/Ret<tm2(RET)Vpa> PMID:11562352; Ret<tm3(RET)Vpa>/Ret<tm3(RET)Vpa> PMID:16227613; 4 more
- Rfk: Rfk<em1(IMPC)Mbp>/Rfk<+>
- Rgl1: Rgl1<em1(IMPC)Mbp>/Rgl1<+>
- Rhpn1: Rhpn1<tm1b(KOMP)Wtsi>/Rhpn1<tm1b(KOMP)Wtsi>
- Ripk3: Ripk3<tm1.1(KOMP)Wtsi>/Ripk3<tm1.1(KOMP)Wtsi>
- Rit1: Rit1<em1(IMPC)Mbp>/Rit1<em1(IMPC)Mbp>
- Rnase11: Rnase11<em1(IMPC)Mbp>/Rnase11<em1(IMPC)Mbp>
- Rnf10: Rnf10<em1(IMPC)Mbp>/Rnf10<em1(IMPC)Mbp>
- Rnf14: Rnf14<em1(IMPC)Ccpcz>/Rnf14<em1(IMPC)Ccpcz>
- Rnf223 (ring finger protein 223): Rnf223<em1(IMPC)Ccpcz>/Rnf223<em1(IMPC)Ccpcz>
- Rnft1: Rnft1<em1(IMPC)Ccpcz>/Rnft1<em1(IMPC)Ccpcz>
- Robo1: Robo1<b2b872Clo>/Robo1<b2b872Clo>
- Robo2: Robo2<tm1.1Rilm>/Robo2<tm1.1Rilm> PMID:17357069; Robo2<em1(IMPC)Mbp>/Robo2<+>
- Rpe: Rpe<em1(IMPC)Mbp>/Rpe<+>
- Rpl12: Rpl12<em1(IMPC)Mbp>/Rpl12<+>
- Rras2: Rras2<em1(IMPC)Ccpcz>/Rras2<em1(IMPC)Ccpcz>
- Rspo1: Rspo1<tm1.1(KOMP)Vlcg>/Rspo1<tm1.1(KOMP)Vlcg>
- Rtl5: Rtl5<em1(IMPC)Mbp>/Y
- Rtn3: Rtn3<tm1Yanr>/Rtn3<tm1Yanr> PMID:35596061
- Rtn4rl2: Rtn4rl2<em1(IMPC)Mbp>/Rtn4rl2<em1(IMPC)Mbp>
- Rubcn: Rubcn<em1Dgre>/Rubcn<em1Dgre> PMID:27096368
- Ryk: Ryk<em1(IMPC)Mbp>/Ryk<+>
- S100a3: S100a3<em1(IMPC)Mbp>/S100a3<em1(IMPC)Mbp>
- Sack1b: Fam83b<em1(IMPC)Mbp>/Fam83b<em1(IMPC)Mbp>
- Sack1d: Fam83d<em1(IMPC)Ccpcz>/Fam83d<em1(IMPC)Ccpcz>
- Sack1h (scaffolding CK1 anchoring protein H): Fam83h<em1(IMPC)Ccpcz>/Fam83h<em1(IMPC)Ccpcz>
- Sacs: Sacs<em1(IMPC)Tcp>/Sacs<+>
- Sall1: Sall1<tm3Ryn>/Sall1<tm3Ryn> PMID:15172686; Sall1<tm4.2Ryn>/Sall1<tm4.2Ryn> PMID:19350679
- Sbf1: Sbf1<em1(IMPC)Mbp>/Sbf1<em1(IMPC)Mbp>
- Scgb1a1: Scgb1a1<tm1Abm>/Scgb1a1<tm1Abm> PMID:9162006
- Sclt1: Sclt1<Tg(CAG-sb10)1Dla>/Sclt1<Tg(CAG-sb10)1Dla> PMID:28486600
- Scnn1b: Scnn1b<tm1.1Ipt>/Scnn1b<tm1.1Ipt> PMID:10589691; Scnn1b<tm1.1Ipt>/Scnn1b<+> PMID:10589691
- Sdccag8: Sdccag8<Gt(OST40418)Lex>/Sdccag8<Gt(OST40418)Lex> PMID:24722439; Sdccag8<em1Lji>/Sdccag8<em1Lji> PMID:35503560; Sdccag8<em2Lji>/Sdccag8<em2Lji> PMID:35503560
- Sdhb: Sdhb<tm1b(EUCOMM)Hmgu>/Sdhb<+>
- Serpina5: Serpina5<em1(IMPC)Mbp>/Serpina5<em1(IMPC)Mbp>
- Serpine1: Serpine1<tm1Mlg>/Serpine1<tm1Mlg> PMID:16735799
- Serping1: Serping1<em1(IMPC)Mbp>/Serping1<em1(IMPC)Mbp>
- Sfmbt2: Sfmbt2<em1(IMPC)Mbp>/Sfmbt2<+>
- Sgpl1: Sgpl1<Gt(ROSA)78Sor>/Sgpl1<Gt(ROSA)78Sor> PMID:17143286
- Sgsh: Sgsh<mps3a>/Sgsh<mps3a> PMID:10561464
- Sh3pxd2a: Sh3pxd2a<tm1b(EUCOMM)Wtsi>/Sh3pxd2a<tm1b(EUCOMM)Wtsi>
- Shh: Shh<tm1Chg>/Shh<tm1Chg> PMID:8837770
- Shisal1 (shisa like 1): Shisal1<em1(IMPC)Ccpcz>/Shisal1<em1(IMPC)Ccpcz>
- Sinhcaf: Sinhcaf<em1(IMPC)Ccpcz>/Sinhcaf<+>
- Sirpd: Sirpd<em1(IMPC)Mbp>/Sirpd<em1(IMPC)Mbp>
- Six1: Six1<tm1Kwk>/Six1<tm1Kwk> PMID:14695375; Six1<em1(IMPC)Mbp>/Six1<+>
- Six2: Six2<tm1Gco>/Six2<tm1Gco> PMID:17036046
- Skp2: Skp2<tm1Kin>/Skp2<tm1Kin> PMID:10790373
- Slc12a1: Slc12a1<tm1Tkh>/Slc12a1<tm1Tkh> PMID:10779555; Slc12a1<urehr3>/Slc12a1<urehr3> PMID:17264314
- Slc17a8: Slc17a8<em1(IMPC)Mbp>/Slc17a8<em1(IMPC)Mbp>
- Slc25a15: Slc25a15<tm1b(EUCOMM)Hmgu>/Slc25a15<+>
- Slc26a9: Slc26a9<em1(IMPC)Mbp>/Slc26a9<+>
- Slc29a3: Slc29a3<em1(IMPC)Mbp>/Slc29a3<em1(IMPC)Mbp>
- Slc38a2: Slc38a2<em1Zhxy>/Slc38a2<em1Zhxy> PMID:36722887
- Slc3a1 (solute carrier family 3, member 1): Slc3a1<pbl>/Slc3a1<pbl> PMID:12923163; Slc3a1<m1Crl>/Slc3a1<m1Crl> PMID:25048459; Slc3a1<tm1.1(KOMP)Vlcg>/Slc3a1<tm1.1(KOMP)Vlcg>
- Slc9b1: Slc9b1<em1(IMPC)Mbp>/Slc9b1<em1(IMPC)Mbp>
- Slit2 (slit guidance ligand 2): Slit2<em1(IMPC)Mbp>/Slit2<+>
- Slit3: Slit3<Gt(OST106158)Lex>/Slit3<Gt(OST106158)Lex> PMID:14550534
- Smg1: Smg1<Gt(AG0297)Wtsi>/Smg1<+> PMID:23277562
- Son: Son<em1.1Bcgen>/Son<+> PMID:38290089
- Sowaha: Sowaha<em1(IMPC)Mbp>/Sowaha<em1(IMPC)Mbp>
- Sox21: Sox21<em1(IMPC)Mbp>/Sox21<em1(IMPC)Mbp>
- Sphk1: Sphk1<em1(IMPC)Mbp>/Sphk1<em1(IMPC)Mbp>
- Spink13: Spink13<em1(IMPC)Ccpcz>/Spink13<em1(IMPC)Ccpcz>
- Spred2: Spred2<em1(IMPC)Mbp>/Spred2<em1(IMPC)Mbp>
- Spry1: Spry1<tm1.1Jdli>/Spry1<tm1.1Jdli> PMID:15691764
- Sptan1 (spectrin alpha, non-erythrocytic 1): Sptan1<em1(IMPC)Mbp>/Sptan1<+>
- Spz1: Spz1<em1(IMPC)Mbp>/Spz1<em1(IMPC)Mbp>
- Ssbp2: Ssbp2<tm1Lana>/Ssbp2<tm1Lana> PMID:20348955
- Ssr1: Ssr1<em1(IMPC)Mbp>/Ssr1<+>
- Sstr2: Sstr2<em1(IMPC)Mbp>/Sstr2<em1(IMPC)Mbp>
- Stag1: Stag1<em1(IMPC)Mbp>/Stag1<+>
- Stat4: Stat4<em1(IMPC)Mbp>/Stat4<em1(IMPC)Mbp>
- Stim1: Stim1<em1(IMPC)Mbp>/Stim1<+>
- Stk26: Stk26<tm1b(EUCOMM)Hmgu>/Stk26<tm1b(EUCOMM)Hmgu>
- Stx11: Stx11<em1(IMPC)Mbp>/Stx11<em1(IMPC)Mbp>
- Stxbp5: Stxbp5<em1(IMPC)Hmgu>/Stxbp5<+>
- Sugct: Sugct<tm1.2Kald>/Sugct<tm1.2Kald> PMID:31722069
- Sugp1: Sugp1<em1(IMPC)Mbp>/Sugp1<+>
- Taar3: Taar3<em1(IMPC)Mbp>/Taar3<em1(IMPC)Mbp>
- Tal1: Tal1<Hpt>/Tal1<+> PMID:1836514
- Tbc1d32 (TBC1 domain family, member 32): Tbc1d32<b2b3260.1Clo>/Tbc1d32<b2b3260.1Clo>
- Tbx18: Tbx18<tm1.1Mwmy>/Tbx18<tm1.1Mwmy> PMID:24016759
- Tcf21: Tcf21<em1(IMPC)Mbp>/Tcf21<+>
- Tcf25: Tcf25<em1(IMPC)Mbp>/Tcf25<em1(IMPC)Mbp>
- Tcra: Tcra<tm1Mjo>/Tcra<tm1Mjo> PMID:9472669
- Tdrp: Tdrp<tm1.1(KOMP)Vlcg>/Tdrp<tm1.1(KOMP)Vlcg>
- Tfap2b: Tfap2b<em1Fenli>/Tfap2b<em1Fenli> PMID:29804851
- Tfcp2l1: Tfcp2l1<Gt(pLSABetageo)1Sjt>/Tfcp2l1<Gt(pLSABetageo)1Sjt> PMID:15778975
- Tgds: Tgds<em1(IMPC)Mbp>/Tgds<+>
- Tgfb2: Tgfb2<tm1Doe>/Tgfb2<tm1Doe> PMID:9217007
- Tgfbr2: Tgfbr2<em1(IMPC)Rbrc>/Tgfbr2<+>
- Tgfbr3: Tgfbr3<em1(IMPC)Mbp>/Tgfbr3<+>
- Tgm3: Tgm3<tm1b(KOMP)Wtsi>/Tgm3<tm1b(KOMP)Wtsi>
- Thbd: Thbd<tm1Wlr>/Thbd<tm1Wlr> PMID:11557684
- Thbs2: Thbs2<em1(IMPC)Mbp>/Thbs2<em1(IMPC)Mbp>
- Thoc1: Thoc1<em1(IMPC)Ccpcz>/Thoc1<+>
- Thop1: Thop1<em1(IMPC)Mbp>/Thop1<em1(IMPC)Mbp>
- Timp3: Timp3<tm1Osya>/Timp3<tm1Osya> PMID:16778336
- Tiparp: Tiparp<Gt(ROSA)79Sor>/Tiparp<Gt(ROSA)79Sor> PMID:17143286
- Tle4: Tle4<em1(IMPC)Mbp>/Tle4<em1(IMPC)Mbp>
- Tmed10 (transmembrane p24 trafficking protein 10): Tmed10<tm1.1(KOMP)Vlcg>/Tmed10<+>
- Tmem145: Tmem145<em1(IMPC)Mbp>/Tmem145<em1(IMPC)Mbp>
- Tmem150b: Tmem150b<em1(IMPC)Ccpcz>/Tmem150b<em1(IMPC)Ccpcz>
- Tmem160: Tmem160<em1(IMPC)Tcp>/Tmem160<em1(IMPC)Tcp>
- Tmem163: Tmem163<em1(IMPC)Mbp>/Tmem163<em1(IMPC)Mbp>
- Tmem174: Tmem174<tm1.1(KOMP)Vlcg>/Tmem174<tm1.1(KOMP)Vlcg>
- Tmem248: Tmem248<tm1.1(KOMP)Vlcg>/Tmem248<tm1.1(KOMP)Vlcg>
- Tmem273: Tmem273<em1(IMPC)Ccpcz>/Tmem273<em1(IMPC)Ccpcz>
- Tmem60: Tmem60<em1(IMPC)Ccpcz>/Tmem60<em1(IMPC)Ccpcz>
- Tmem74: Tmem74<em1(IMPC)Tcp>/Tmem74<em1(IMPC)Tcp>
- Tnfaip8l1 (tumor necrosis factor, alpha-induced protein 8-like 1): Tnfaip8l1<em1(IMPC)Mbp>/Tnfaip8l1<em1(IMPC)Mbp>
- Tnfrsf11b: Tnfrsf11b<em1(IMPC)Mbp>/Tnfrsf11b<em1(IMPC)Mbp>
- Tnfsf8: Tnfsf8<em1(IMPC)Mbp>/Tnfsf8<em1(IMPC)Mbp>
- Tns1: Tns1<tm1Efu>/Tns1<tm1Efu> PMID:9087448
- Tns2: Tns2<nph>/Tns2<nph> PMID:2523501
- Top2a: Top2a<em2(IMPC)Tcp>/Top2a<+>
- Top3b: Top3b<tm1Jcw>/Top3b<tm1Jcw> PMID:11331780
- Tph2: Tph2<em1(IMPC)Mbp>/Tph2<+>
- Traf6: Traf6<tm2a(EUCOMM)Wtsi>/Traf6<tm2a(EUCOMM)Wtsi>
- Trak1 (trafficking protein, kinesin binding 1): Trak1<em1(IMPC)Ccpcz>/Trak1<+>
- Trex1: Trex1<tm1.1Fwpe>/Trex1<tm1.1Fwpe> PMID:25848017; Trex1<em1(IMPC)Ccpcz>/Trex1<+>
- Trim58: Trim58<em1(IMPC)Mbp>/Trim58<em1(IMPC)Mbp>
- Trim61: Trim61<em1(IMPC)Mbp>/Trim61<em1(IMPC)Mbp>
- Trim9: Trim9<em1(IMPC)Ccpcz>/Trim9<em1(IMPC)Ccpcz>
- Trmt1: Trmt1<tm1b(EUCOMM)Hmgu>/Trmt1<+>
- Trp53inp2: Trp53inp2<em1(IMPC)Mbp>/Trp53inp2<em1(IMPC)Mbp>
- Trpv5 (transient receptor potential cation channel, subfamily V, member 5): Trpv5<Hcalc1>/Trpv5<+> PMID:23383183; Trpv5<Hcalc1>/Trpv5<Hcalc1> PMID:23383183
- Tsg101: Tsg101<tm1b(EUCOMM)Hmgu>/Tsg101<+>
- Tspan32: Tspan32<em1(IMPC)Mbp>/Tspan32<em1(IMPC)Mbp>
- Ubtf (upstream binding transcription factor, RNA polymerase I): Ubtf<em1(IMPC)Mbp>/Ubtf<+>
- Uggt1: Uggt1<em1(IMPC)Mbp>/Uggt1<+>
- Umod (uromodulin): Umod<tm1Kuma>/Umod<tm1Kuma> PMID:24324041
- Uox: Uox<tm1Bay>/Uox<tm1Bay> PMID:11316859; Uox<in>/Uox<in> PMID:11474184; Uox<em1Cli>/Uox<em1Cli> PMID:28729031
- Uqcrh: Uqcrh<tm1b(EUCOMM)Wtsi>/Uqcrh<+>
- ur: ur/ur
- urehr1: urehr1/urehr1 PMID:17264314
- Vamp4: Vamp4<em1(IMPC)Ccpcz>/Vamp4<em1(IMPC)Ccpcz>
- Vm: Vm/Vm
- Vnn3: Vnn3<em1(IMPC)Ccpcz>/Vnn3<em1(IMPC)Ccpcz>
- Vrk3: Vrk3<em1(IMPC)Mbp>/Vrk3<em1(IMPC)Mbp>
- Vstm2a: Vstm2a<em1(IMPC)Mbp>/Vstm2a<em1(IMPC)Mbp>
- Vstm5: Vstm5<em1(IMPC)Hmgu>/Vstm5<em1(IMPC)Hmgu>
- Wars1 (tryptophanyl-tRNA synthetase1): Wars1<tm1b(EUCOMM)Hmgu>/Wars1<+>
- Was: Was<tm1Sbs>/Was<tm1Sbs> PMID:22079330
- Wbp11: Wbp11<em1Gcha>/Wbp11<+> PMID:33276377
- Wdfy3: Wdfy3<em1(IMPC)Mbp>/Wdfy3<+>
- Wdhd1: Wdhd1<em1(IMPC)Rbrc>/Wdhd1<+>
- Wdr11: Wdr11<em1(IMPC)Mbp>/Wdr11<+>
- Wdr35: Wdr35<em1(IMPC)Hmgu>/Wdr35<+>
- Wipi1: Wipi1<em1(IMPC)Mbp>/Wipi1<em1(IMPC)Mbp>
- Wnt11: Wnt11<tm1.1(KOMP)Vlcg>/Wnt11<tm1.1(KOMP)Vlcg>
- Wnt2b (wingless-type MMTV integration siteWNT): Wnt2b<tm1b(EUCOMM)Wtsi>/Wnt2b<tm1b(EUCOMM)Wtsi>
- Wnt5a: Wnt5a<b2b3077.1Clo>/Wnt5a<b2b3077.1Clo>
- Xdh: Xdh<tm1Fink>/Xdh<tm1Fink> PMID:15528468
- Ybx3: Ybx3<em1(IMPC)Rbrc>/Ybx3<em1(IMPC)Rbrc>
- Zbed4: Zbed4<tm1.1(KOMP)Mbp>/Zbed4<+>
- Zc3h8: Zc3h8<em1(IMPC)Ccpcz>/Zc3h8<+>
- Zfand6: Zfand6<em1(IMPC)Mbp>/Zfand6<em1(IMPC)Mbp>
- Zfp148: Zfp148<tm1b(EUCOMM)Hmgu>/Zfp148<+>
- Zfp236: Zfp236<em1(IMPC)Mbp>/Zfp236<+>
- Zfp354a: Zfp354a<em1(IMPC)Mbp>/Zfp354a<em1(IMPC)Mbp>
- Zfp469: Zfp469<em1(IMPC)Mbp>/Zfp469<em1(IMPC)Mbp>
- Zfp503: Zfp503<em1(IMPC)Mbp>/Zfp503<+>
- Zfp950 (zinc finger protein 950): Zfp950<Gt(ROSA)76Sor>/Zfp950<Gt(ROSA)76Sor> PMID:17143286
- Zzef1: Zzef1<tm2.1(KOMP)Vlcg>/Zzef1<tm2.1(KOMP)Vlcg>
